Organism: Drosophila melanogaster
Source: Alliance of Genome Resources disease annotations
Evidence codes: IEA electronic annotation

Associated genes (1):
- PheRS-m (Phenylalanyl-tRNA synthetase, mitochondrial): implicated, CEA (PheRS-m<KO>|M{UAS-hFARS2.G309S}unspecified) PMID:34878141 | implicated via orthology, IEA based on FARS2 (Hsa)

Further genes annotated to more specific terms (90):
CG8916 Idh3a CG33934 kcc ProRS-m aralar1 Shab PIG-B AlaRS PIG-A cpx KrT95D Atpalpha Mdh2 Ugalt bnl ct Ufsp2 Nmdar2 otu Indy-2 al CG10748 CG7755 Cdk8
Ddrgk1 Grd eEF1alpha2 Ih milt GC1 sky Sik2 cac PNKP KCNQ para Alg13 Galphao Got2 Plc21C UGP Uba5 Zir ArgRS-m GABA-B-R2 mmd 14-3-3zeta Cyfip SMC1
GC2 shi CG10749 sgl SLO2 Arv1 Eaat2 Rbcn-3A CG8097 Bap55 CG30291 pns CG32026 Lcch3 eEF1alpha1 Idh3g Gad1 CG8891 GLS Mdh1 Wwox hbn Indy CNPYb Idh3b
PIG-Q rb CG9132 PIG-P RhoBTB gzl CG30122 r alpha-Spec waw Synj Rop RhoGEF3 CG32264 Sh

Disease: neonatal period electroclinical syndrome
An electroclinical syndrome with onset in the neonatal period less than 44 weeks of gestational age.
Identifier: DOID:0050702
Parent terms: is a electroclinical syndrome
Child terms with annotated genes: early infantile epileptic encephalopathy (89); benign neonatal seizures (2); early myoclonic encephalopathy (2)
